BROX (Homo sapiens): relations recorded in curated interaction databases

BROX interacts with ACO2 (BioGRID) [PMID 35831314]; BRD4 (BioGRID) [PMID 32416067]; CA13 (BioGRID) [PMID 35831314]; CGAS (BioGRID) [PMID 30471916]; CHMP1A (IntAct/BioGRID) [PMID 28514442]; CHMP4A (IntAct/DIP) [PMID 22484091]; CHMP4B (IntAct/DIP/BioGRID) [PMID 19403673, 22484091]; CHMP4C (IntAct/DIP) [PMID 22484091]; CHMP5 (IntAct/DIP) [PMID 22484091]; CMBL (BioGRID) [PMID 35831314]; COPS5 (BioGRID) [PMID 31950832]; FN1 (IntAct/BioGRID) [PMID 19738201]; GATD3 (BioGRID) [PMID 35831314]; HNRNPCL2 (IntAct/BioGRID) [PMID 30021884]; IPO9 (IntAct/BioGRID) [PMID 28514442]; LACTB2 (BioGRID) [PMID 35831314]; LDHA (BioGRID) [PMID 26344197]; MDH1 (BioGRID) [PMID 35831314]; MYDGF (BioGRID) [PMID 35831314]; NFYA (BioGRID) [PMID 33961781]; NQO1 (BioGRID) [PMID 35831314]; NUDT19 (BioGRID) [PMID 35831314]; PDCD6IP (BioGRID) [PMID 26344197]; PGM1 (BioGRID) [PMID 35831314]; PRKN (BioGRID) [PMID 35256949].
BROX interacts with RFK (BioGRID) [PMID 35831314]; RHOB (BioGRID) [PMID 31871319]; RHOC (BioGRID) [PMID 31871319]; RIDA (BioGRID) [PMID 26344197]; RNF149 (BioGRID) [PMID 33961781]; SLC25A21-AS1 (BioGRID) [PMID 36717926]; SORD (BioGRID) [PMID 26344197]; SPR (BioGRID) [PMID 35831314]; TCEA1 (IntAct/BioGRID) [PMID 28514442, 33961781]; TRIM67 (BioGRID) [PMID 36215168]; ZDHHC6 (BioGRID) [PMID 33961781].